microRNA set: MAB21L1
Species: Homo sapiens
Database: miEAA, miRTarBase mature

microRNAs (1):
hsa-let-7b-5p
